positive regulation of memory T cell differentiation
Mus musculus, Gene Ontology annotations

Any process that activates or increases the frequency, rate or extent of memory T cell differentiation.

Identifier: GO:0043382
Synonyms: positive regulation of memory T lymphocyte differentiation; positive regulation of memory T-cell differentiation; positive regulation of memory T-lymphocyte differentiation; up regulation of memory T cell differentiation; up-regulation of memory T cell differentiation; upregulation of memory T cell differentiation
Parent terms: is a positive regulation of immune effector process; is a regulation of memory T cell differentiation; is a positive regulation of T cell differentiation; is a positive regulation of immune response
Regulates: positively regulates memory T cell differentiation
Aspect: biological process
Evidence codes: IDA direct assay; IMP mutant phenotype; ISO sequence orthology

Genes annotated directly (4):
- Pck1 (phosphoenolpyruvate carboxykinase 1, cytosolic): involved in, IMP PMID:29230018
- Tnfsf4 (tumor necrosis factor (ligand) superfamily, member 4): involved in, IDA PMID:18713990
- Cd46 (CD46 antigen, complement regulatory protein): involved in, ISO
- Il23a (interleukin 23, alpha subunit p19): involved in, IDA PMID:14688363
